# dopamine binding

Organism: Canis lupus familiaris
Source: Gene Ontology annotations
Aspect: molecular function
Evidence codes: IEA electronic annotation

Binding to dopamine, a catecholamine neurotransmitter formed by aromatic-L-amino-acid decarboxylase from 3,4-dihydroxy-L-phenylalanine.

Genes annotated directly: enables, IEA (6):
DRD1, DRD2, DRD4, DRD5, GPR143, SLC6A3

Identifier: GO:0035240
Parent terms: is a cation binding; is a catecholamine binding
